# kidney disease

Organism: Homo sapiens
Source: Harmonizome dataset GWASdb SNP-Disease Associations
Set type: disease
Association: gene-disease associations by manual GWAS curation
Measurement: genetic association by data aggregation from genome-wide association and other genetic association studies

A disease affecting the kidneys (Experimental Factor Ontology, EFO_0003086)

Genes (2525):
AGXT2, SLC2A9, NRXN2, CFAP251, PKD2, HLA-C, ABO, SLC6A20, GCKR, LCN12, TNFRSF13B, HPN, SLC14A2, CPS1, CDC123, PSMD9, SLC7A9, TRIM31, HPD, MIR22HG, C8G, BCL7A, FBXW5, MECOM, CEP89,
AFG2B, WDR72, DNAJC21, NAT2, SHROOM3, GBA1LP, HLA-DRB1, CUBN, NUBP2, BCAS3, HLA-DQA1, LCNL1, PDILT, TDRD12, NUDT19, ALDH2, PAX8, SORCS2, PTGDS, SETD1B, TTC23L, ATXN2, HCG26, NAT8, ABCA2,
HECTD4, ALMS1P1, SACM1L, UNCX, CD99L2, LARS2, PRKCA, SYNPO, RPS11, CSMD1, DSCAM, HLA-B, GNAS, AFF3, ELL2, RAI14, MAGI2-AS3, FRMD4A, ZNF98, SLC12A5, SLC36A2, FRMD5, CDH13, LINC02908, SH2B3,
NPDC1, CDC42BPB, RNF2, TMEM196, ADGRV1, ZNF516, EGFLAM, ENTPD2, COL26A1, MIR99AHG, TOX, LHCGR, SNX2, AXIN1, GRIN2A, GRIA3, TACC2, SLC13A3, PSMC3, SLC8A1, GDNF, PTPRT, CACNB4, SCP2D1-AS1, CAMK4,
LOC400655, DMGDH, AKAP13, PHF20L1, SOX5, CDH11, FLI1, GRID2, LRRC69, SLC26A5, GFER, CACNG3, EPB41L2, GPC6, SEL1L3, HS6ST3, VGLL4, SUGCT, CLASRP, MED23, SLC34A1, FARS2, SARDH, GLDC, MLIP,
TMEM108, CAPN13, BHMT, RGS14, TFAP2B, NXPH1, ERBB4, SVIL, ANK2, BRIX1, ACSM1, RIN3, SLC4A8, FOXN3, ELAPOR2, SGIP1, OTUD6B, CNTN6, CAMKMT, RAB3IP, ARHGAP12, BCL11A, OLFM3, ITPR3, ZFAS1,
CERS3, ABCA13, IGF1R, SPIRE2, EPCIP-AS1, DAOA-AS1, KAZN, SNX24, PTPN14, FER1L6, KCNIP4, MROH7, CES5AP1, PCDH9, ZNF385B, CADPS, NIPAL4, SCARB1, AARS1, LRRK1, ARMH4, NELL1, PRKG1, SFXN1, BHMT2,
PASK, BASP1-AS1, PEPD, BMP3, CACNB2, MYOF, SH3GL3, RASSF8, RAB1A, NACA, KIRREL3, SRGAP3, XYLT1, ARID5B, SPARCL1, SLC38A12, LRMDA, OR9Q1, PEX3, FOXO3, MKI67, FMN1, ADTRP, AMPH, SI,
PTK2B, CCHCR1, IL1R1, BBS9, SNX30, PTPRS, PDE4D, BCL2L15, CHRNA3, FGF12, PBX1, NFIX, DENND1A, MBD5, FANCA, TARP, SYNE1, ADAMTSL1, MEGF11, PRUNE2, SOX13, PLXDC2, ADAM32, DPP10, CD8B,
TNIK, HS6ST2, ZMIZ1, NSUN2, SLC4A10, SASH1, AFG2A, SALL2, IL12B, NTRK3, NFIA, UBE2G1, FBXL17, CEP112, DMD, DNAH7, CTBP2, ASCC3, ACACA, C1orf94, WDR70, DTHD1, SYNPR, LRRTM4, UBLCP1,
SPATS2, SCN2B, AGO2, MVD, AUTS2, CTNND2, CCSER1, CMIP, CRHR1, REV3L, HIP1, ANKS6, TRMT9B, LDB2, LOC728755, GNG4, PIWIL4, NTM, LINC01194, CDYL2, RYR3, TNFRSF11A, CRISPLD2, PRLR, FRMD3,
FAM170A, FMN2, PPHLN1, PRIM1, STX3, RIPOR2, LIPC, THEM5, CAPN3, KCNN2, DOCK2, THSD4, PTGES3, GMDS, RFPL2, CCDC172, WWOX, GALNT5, SEZ6L, COBLL1, SP140L, CDC42EP4, CHSY1, KLF7, GPATCH2L,
FOXO1, SLC19A2, YLPM1, CRMP1, TANC1, PTPRG, SLC9A9, SLIT3, DCC, RELN, MTUS2, CERK, EDF1, SMIM23, GABRB1, PGM5P2, NOS1AP, ZNF75A, ATXN1, RIMBP2, DOP1B, SEC23IP, NTRK2, LAMA1, KDM4B,
LINC00540, RHBDD1, VWF, SPIRE1, FRMPD2, SGCG, KSR2, STK17B, IL36B, SCN10A, RAB31, RIC1, DCLK1, GANC, LDLRAD4, INTS7, CDK14, B3GLCT, PPARD, DIPK2B, DSCAML1, TTC7B, RAB3C, NDC80, ABLIM2,
C8orf34, RNF125, SNED1, NEDD9, SV2B, DLG2, SLC44A5, GBF1, ERN1, NHSL1, OPCML, RBM47, TRAPPC3L, SUCLG2, NKAIN2, AGAP1, ZNF331, PRDM5, TSHZ2, ENTREP2, THRSP, ARSD, TNFSF12, GRIA1, TNC,
ARHGAP31, RAI2, WIPI2, WSCD1, PRKN, ST3GAL1, DOK6, LINGO2, CNBD1, AJAP1, SDC2, BICC1, OSBP, SP140, PRKCH, HCFC2, FANCM, PATL1, PREX2, ARHGAP25, SLC3A1, RNF43, ATP8A2, PKNOX2, HAPLN3,
TBC1D9, SERPINA1, CWC27, RBFOX1, TMEM132D, AGBL4, RASGRF2, SMCO2, UTRN, DTNA, CCDC144NL, DTL, SPAG16, PLEKHA6, TSPAN7, SHISA9, CEACAM16, RELCH, SLC10A2, KHDRBS2, OLFM1, MEF2A, COLEC12, YTHDC2, CPNE4,
OXR1, SLC7A11, GCNT2, MACROD2, PCSK6, XRCC5, SEL1L2, DOCK1, LINC01630, EVC2, SMG9, ADH4, BFSP1, MSI2, TRPC4, EYS, RNF10, ADGRG2, ABAT, ASTN2, ZYG11B, KCNH5, SLIT2, MTAP, KCNIP1,
CSMD3, CNTNAP2, SLC5A4, HLCS, ADSS2, SLC6A17, GRIK2, PER2, NDUFC2-KCTD14, SLC30A5, TMEM120B, PLPPR1, ZBTB10, THSD7A, CNTN1, KRT83, ANKFN1, CAMTA1, RIMS2, PRIMA1, ADAMTS18, ANKH, UBASH3B, NRAP, NF2,
LOC440704, SNX29, ARHGAP8, MNAT1, PPM1H, CNTN3, KIFAP3, B3GAT2, THRB, SNCAIP, GRB10, SULF2, HS3ST4, WDFY4, TSPEAR, LINC00536, DOK5, MAP3K14, KIF3A, CWH43, NPAS3, NRG3, CAMK1D, GPR158, WSCD2,
SLC25A12, ABR, ZBTB7C, ATP10A, NAA25, GPBP1, CUX2, FLVCR1, EDIL3, TXNDC11, CACNA1E, FIG4, DYM, ANO1, DAOA, MDGA2, DNAH17, ACOX3, TRAF2, SPON1, AIG1, PPIL3, WDR93, HSPA4L, TG,
MAPT, CTNNA2, TTBK1, VPS39, LIMD1, ERC2, SCN5A, SPSB1, TRIM38, OR51E2, TPTE2P1, SCN9A, PTPN21, LOC644838, RAD1, USH2A, MRGPRX2, RYR2, NRXN1, LOC100506393, ADAMTS9, PTPRD, TLE1, RASA2, SERPINA6,
PIP4P2, MON2, TIAM1, STAT3, MIRLET7BHG, ZNF532, LOC100506207, CR2, ZFAT, VPS8, CSMD2, TIAM2, RNF17, GPR37, MYO5B, ADAM23, POC1B, ABCB5, MAPKAPK5, RASGRP3, BUD13, RAP1A, LOC100287944, TRIO, ATAD2B,
MOV10L1, CNTN4, UNC5C, FAM135B, POF1B, UBE2D1, CHRM5, CACUL1, LYRM4, NAMPT, HAL, ADD2, GPC5, B4GALNT3, CDC14A, TENM2, PACS1, HTR5A, DLEC1, NLGN1, MTUS1, SKI, SYNE2, LRRC4B, UNC79,
HMBOX1, MTHFS, ADAMTS20, ZNF177, SPATA17, NFATC2, APOLTP, GADL1, LOC100507195, VAT1L, ROS1, ALDH1B1, KLHL1, TNR, HDAC4, ACAD11, HUNK, DNAH11, PFDN4, ANKRD16, MUSK, COL4A2, PALLD, TRPC7, TTC21A,
ITGB5, LRIG1, TGM2, TGM5, PSMF1, SAXO6, SLC46A2, LINC00305, PPP2R5C, PLEKHA5, BCO2, CAPSL, LRRC4C, OR3A3, KCNH1, BFSP2, MCC, TNRC6B, PDZRN4, PRKD3, RBFA, MPZL1, LIMK2, LINC00473, TJP2,
MBTPS1, PDZD2, IRAK3, RPTOR, MAPRE1, BDKRB2, SLN, AFF2, CD44, ZNF638, RRBP1, LOC100506457, SGCZ, ADAM12, SIAH3, PARD3, NEGR1, PCP4, CPM, CREB5, CHD1, NALCN, MAGI2, RGS7, GFRAL,
LRP1, KCNK9, ACOXL, MCTP2, SETD7, TRPC6, PRELP, PDE9A, IDO2, SATB2, ITGB2, LMCD1, JAM2, SLC39A12, SIGLEC1, CYYR1, PPM1L, AAA1, PCSK2, KCTD16, FAT3, PTH2R, GNG2, MIR31HG, FHIT,
CLRN1-AS1, SS18L1, CAP2, RCSD1, PTPRR, ZDHHC14, SLC12A1, NTMT1, SLX4IP, ARFGEF3, AGPAT4, PADI1, PTPRK, DAP, SP110, AK5, SLA, USP15, CFAP299, CHL1, ALK, DNAJC6, HAP1, CCDC40, P2RX6,
INPP4B, KCNJ15, WDR53, RXRG, PTCD3, TLK1, ZNF189, KCNB2, FAM234A, SLC9A7, LOC100506860, FSD1L, VAV2, COL28A1, ACAD10, DNAH9, DZIP1, CBL, CRIM1, ARSJ, NFAM1, ABCC4, CPED1, PROX1-AS1, UNC5B,
SHANK2, PCSK5, CLMP, ZNF415, RTN1, TMEM135, SCFD2, TMEM132B, ME3, ABCA10, KIF15, ADAMTS2, DDX60L, IGSF21, ITGA11, ZNF841, SORCS3, NAALADL2, SHISA6, WDR27, CDKAL1, PRKX, ANK1, OXTR, TTC39C,
PRKCQ, TBC1D2, TRPC5, CADM1, PARVA, PCNX2, NAV3, TRPM4, LGALSL, USP13, PKP2, TVP23C-CDRT4, FAM171A1, TMEM117, PKIB, BANK1, FSTL4, HECW2, MTCL1, MCOLN3, FGD4, SCHIP1, SLC35F1, DMRT1, TRIM55,
HSD17B6, TLL2, CTNNA3, RNF220, NCKAP5, LPP, KCNU1, INTS9, SLC39A10, TNS3, NINJ1, VEPH1, PRICKLE1, SH3TC1, NOC3L, CACHD1, RAB40C, HECW1, LOC440600, NRG1, TANGO6, CEP68, MSH3, MAGI1, LPCAT3,
SORBS2, MYLK4, TF, TBC1D12, CDH8, AP3S2, NOL4, LOC643339, TRPS1, LOC100422737, RABEP1, SV2C, PARL, OSTF1, PLXNA4, BICD1, PART1, ETV6, RFTN1, LOC400958, PXDNL, HIVEP3, CHST12, NSL1, APCDD1L,
NAA15, BEND3, CHST7, EPHA6, KCNMA1, ST8SIA1, PPP1R14C, CAMK2A, YAF2, GALNT10, ST8SIA6, TMEM132C, LACTB2, UNC80, NRP2, EBF1, GRIP1, TPH2, GRIN2B, SLC2A13, OSBPL3, PITPNM3, NAA60, SYT9, ARHGAP20,
SIPA1L3, EXOC6B, TAFA5, SDK2, MVK, PLCB4, LINC02389, SCML4, NEURL1B, KLHL23, WWC1, SEPTIN14, PDE1C, LAMA5, MAGI3, HACE1, PTPN22, FILIP1, KCNJ1, GFRA1, PCLO, DLGAP2, SERPINB6, ANKRD6, RABGAP1,
NMNAT3, WT1, PTH1R, STIM2, CDH12, JAKMIP2, UBE3B, LOC388882, CBY2, PI15, PRELID3B, TMPRSS2, MAPK8, GNA14, KRT8, KCNH7, PTPN5, STEAP2, SLC39A11, WASF3, ZNF462, ZNF852, MUC5B, ANKS1B, ALMS1,
RSBN1, HSH2D, UXS1, ANO4, ATRN, ROR1, NAV2, DNAH6, ZNF407, FOCAD, RGL1, ARHGEF7, ESRRG, ANGPT4, MOB3B, STPG4, L3MBTL4, ABLIM1, AHI1, HERC1, HERC6, RIC8B, DLG5, EXOC6, ITIH5,
STX8, ATE1, ECT2L, SETDB2, CCDC88C, PKHD1, NGEF, KIF6, ZNF8, SMYD3, SLC24A4, GALNT2, FTO, ABCC5, PNPLA1, GRAMD1A, SPATS1, SYT1, DOCK11, ABCC1, ABCA4, DTNB, TGFBR3, AHRR, TAFA2,
GRM7, FMNL2, COL6A6, PHF10, AFAP1L2, APLF, CDH4, OSTM1-AS1, PREPL, DHX37, COBL, SEMA3A, DSTN, CCDC170, LAMB4, CDH23, PIR, KIAA1217, CYP19A1, CPAP, ANKRD44, CENPP, LIN28B, ATP5F1C, SETBP1,
PDZRN3, CDHR1, FATE1, PLCG2, TAFA1, COL25A1, PRKAA2, ARSB, FBXO8, LASP1, ADPRH, GRID1, WNT6, ZNF496, INSC, SLAMF6, SLC12A8, ELOVL6, SCUBE1, KANK1, BMP2K, CD84, CNTNAP5, ELMO1, MED13L,
PPP2R2C, APBB2, SLFN5, BRAP, TNS1, LRP1B, RUNX1, HS6ST1, CHMP1A, MYO3B, AK3, TOGARAM2, LNP1, ARHGAP17, DTD1, ITGA9, EEPD1, PDGFC, LOC100288974, WFDC8, ADAMTS19, LOC388942, ZNF155, C1orf21, ADAMTSL3,
OPRD1, DPY19L1P1, BTN3A1, NDRG1, PRKCE, KDM4C, LOC100128714, RPSAP52, LOC100294145, PLCE1, LOC284395, BARX2, MALRD1, NRP1, TRAPPC9, FAAH2, ECM2, PSD3, LOC285692, OTX2-AS1, TBXAS1, CLNK, COTL1, ABCA1, RNF144A,
KCNT2, DELEC1, MCTP1, NLRP5, TSHR, PPP4R4, NR3C2, GUCY1A2, PHGR1, IL18, HTR4, PIF1, CDK12, NMNAT1, OGN, COL23A1, SYN3, SPTLC1, ARHGEF28, MAP2K4, PGAP3, NME7, MIR100HG, CHCHD3, KCNN4,
RIMS1, EFCAB8, TET1, CDK15, AP2S1, LOC100132735, SLC1A4, CRACD, COL6A5, RPS6KA2, LRCH1, TRPA1, MGAT5, TASL, CABP5, SDR16C6P, ROBO2, EIF2AK3, RPS3, SLC1A2, SYT6, DAGLA, EPHB1, SNTG2, MTHFD1L,
MN1, LGMN, HS3ST1, CORO2B, TRPC2, CCN4, KHDRBS3, NUDT8, KCTD14, LHFPL2, HDAC9, RPA1, MB21D2, LRPPRC, C1orf198, AGL, SLC22A25, RGMA, SUPT4H1, UBE3C, PIP4K2A, XPR1, POU5F1, MAGEB1, PTPN11,
PLCL2, VIPR2, LVRN, NOL8, MYO3A, FRMD6, MSRB3, TRPC3, TRIM62, RAB27B, CNKSR3, VPS9D1, PAFAH1B1, FGF14, SH3GL2, MBD1, CSGALNACT1, KCTD10, RGS13, SKAP2, NR2E1, COL22A1, APOL2, AGBL1, GABRG3,
ZNF395, MROH2A, EYA4, SRPRB, WWTR1, RBM4, MRE11, BSND, DYRK1A, LHFPL6, ATP6V1H, CDA, IRF6, GREB1, SLC9A8, DERA, CRACR2A, ASIC2, THBS4, IL38, PTCHD1-AS, KCNQ3, OPRM1, NRXN3, MGRN1,
ITGAE, ART1, MTM1, ADGRL4, RAPGEF1, AGMO, AOAH, NRCAM, LRRK2, VHL, AVL9, LOC643542, APP, PLSCR1, TMCC3, FOXP1, MORC1, TBPL2, TM9SF4, FAM120B, SYNRG, ALKAL1, NTNG2, KCNK10, NLRP3,
WDR20, DIRC3, STAG1, TRAF1, DEAF1, UBASH3A, IL18R1, CLLU1, SNTG1, IKZF2, PLEKHM3, ANKRD11, KCNE1, MROH2B, ARSL, SEC13, MYOM2, ZNF711, MANSC4, CLSTN2, ELSPBP1, IQCH, NIBAN1, UNC13C, GABBR2,
KIAA1671, SPOCK3, COL4A1, TIPARP, RNF150, ARHGDIB, SHC3, MICAL3, CPNE5, GPR160, IL1RAPL1, WDR37, VIT, HMCN2, GAS7, SSBP3, IRAG1-AS1, ITPR1, STON1-GTF2A1L, CARMIL1, METAP1, TSPAN9, GC, UBE4B, ST6GALNAC3,
SND1, B3GAT1, DENND2B, GPATCH2, SORBS1, ADAM19, TAPT1, ANTXR2, FBXL20, IMMP2L, SEC14L1, SPATA45, PEBP4, ABL1, MXI1, BMAL1, PLXNC1, RBFOX3, ZNF365, PLA2G4C, PLA2G4E, COL11A2, DNAI4, CYP4F29P, AK9,
TPK1, AP1S3, GXYLT2, COL5A3, COL5A1, GALNT18, CLPTM1L, CASR, ADAM22, FAF1, KCNK13, TCF19, TFCP2, DGKB, EXOC4, CFAP54, RPGR, INSIG1, MAD1L1, TTLL8, ACP7, HP1BP3, KTN1, RAET1K, MARCHF1,
CNTNAP4, ADGRG4, PPFIA1, PPP1R9A, ARHGEF3, SPOCK1, RBM18, ADCYAP1R1, NR1H3, ABCC9, RIT2, PIGU, AKAP6, ANGPT1, CSDE1, FYB2, PRR19, PTPRN2, RECQL5, PTS, SAMD12, RBMS3, FAM107B, XXYLT1, AMOT,
THBS2, ANO2, TNFRSF11B, PHACTR3, GSDMB, GGA1, LOC100288798, ADCY8, RAB27A, LSAMP, PPA2, IPMK, HOXA3, VAV3, CRADD, SOFU1, CHSY3, MUC16, DAB1, FAM163A, GUCY2GP, LOC100287015, TIPRL, ZP3, ZNF674,
RAP1GAP2, APOL3, CASC15, EYA1, FAM161A, CCDC191, SDK1, SYNDIG1, BMP1, GLIS3, HAS2, DCTD, DOCK4, PDE7B, RAP2A, OSBPL6, TNK1, UMPS, SEMA6D, COLEC10, RBM11, RAD23B, SRL, DNAJC5, C4orf17,
TNFRSF1B, ZNF577, ADGRG1, RPH3AL, PLCB1, STARD3, FOXK2, CNTN5, CDKL1, RAB30, RSU1, GPR39, GRAMD4, GPX2, FAM13C, KRABD4, ART3, ITGA1, LOC63930, SOS1, SDCCAG8, DOCK8, DCP2, MAOB, DIPK1C,
PHLPP1, ADARB1, ANP32B, GPRIN2, NREP, POU1F1, LINC00507, RFX8, APBA2, ATXN10, SHLD1, TRPM6, REEP1, FRMPD4, PPP1R3B, ANPEP, HMGA2, CTIF, ZNF484, EIF2S3, THEMIS, NCEH1, MYO1D, ZFYVE28, PHYKPL,
NCKAP1L, LOC100128993, SLC15A1, TCF7L1, PLEKHG1, MEP1A, PCDHA9, TLE3, FIGN, SLC25A18, TMCO1, PLEKHA4, MTMR9LP, LOC441601, PCCB, PICALM, CEP83, SEMA4D, CADM2, FAM13A, RALBP1, MIPEPP3, PACRG, INPP4A, ANKS1A,
SLC35F3, FLJ46010, MAGEL2, RAPGEF2, DAPL1, CPXM2, DOCK5, ADARB2, ENTPD3, GABRR2, CD59, RARB, ARHGAP42, ADGRA3, ZNRF3, KIAA1549L, PHKB, RFX4, ARHGAP23, ARHGAP26, CCDC3, C3orf70, SLC8A3, RHOJ, NR4A1,
LOC100507053, TENM4, LY86-AS1, CLCN4, MYSM1, URB2, LATS2, GLRA3, SH3RF2, SENP1, LOC100505920, FBXO7, EML6, RPL13A, DPYD, KCNJ6, CALN1, RPL32P3, MARCHF4, CDH5, RNF212, HRH1, EIF2AK4, P2RY2, PTPRE,
PTPRJ, ERI3, SH3PXD2A, OLA1, COL6A3, SGK1, STXBP6, MSRB2, MTSS1, PTCHD1, DENND3, KCNQ5, EIF4E, NFIB, EPS15L1, ST7, PCNT, SAMD4A, LHPP, EFCAB12, ZFHX3, MOK, OTOP1, NR5A2, ZNF277,
MAML2, BMPER, NIT1, ZNF627, ENOX1, NMT2, DNAJC13, CACNA2D1, LHFPL3, STK10, HS3ST3A1, CHN2, KRT16, B4GALT3, DISC1, LRRFIP1, SIL1, WT1-AS, NUF2, TMX4, GALNT14, KIRREL1, CASK, SPINT2, SGCB,
EXOC7, ZNF263, FBXL13, ZFAND3, TBC1D22A, PDE3B, SEMA5A, ESRRB, TRAFD1, FOXR1, TEC, ACVR1C, LINC03122, BTK, MYT1L, RTKN2, HELLS, EIF2D, ZBTB11, RAB15, SLC19A4P, ADGRB3, HSF2BP, DLC1, FRY,
IQGAP2, TBC1D1, JADE3, CAMK2D, RGS6, NID2, TP63, CDH17, IGF2, EGFEM1P, RABGGTB, DTWD2, ZNF217, RTN4RL1, LOC100505478, EVC, ARGFX, WNT5B, CPLANE1, ERCC6L2-AS1, MMRN2, ADAMTS12, IDNK, TSNARE1, BMP4,
KRT73, MAGED1, LOC100287651, ARSG, FABP3, CACNA1D, FOXI1, PKD1L2, KCNB1, NEK1, MAPRE2, LOC642366, EDA, ATG2B, GUCA1C, ERBB2, PKNOX1, DPF3, PTEN, SLC25A17, NUBPL, RERE, TFEC, DMXL1, UIMC1,
FAH, ANKRD28, CCDC102B, BEST1, TXNRD2, ZBTB21, CFAP300, DNAI3, ANO6, SLC1A1, PIP5K1B, PANK1, KIF13B, SERPINB8, GRAMD1B, PTGES, CPEB4, KDM1B, UNC5D, LEUTX, COL9A1, SAMD3, C2orf42, ZNF83, DRD2,
PFKM, CEP15, DGCR5, TBC1D15, HHAT, ROR2, LOC100507002, DHRS7C, KIF26B, ARRB1, GPAT4, GPR176, PRCC, TSHZ1, MYO10, ICOS, TIMMDC1, SMS, PFDN2, TDRD3, ATF6, ATF3, IARS1, BRINP2, SPINT3,
TNIP2, GABRA2, CACNA1C, CCDC141, CPT1B, OR4K17, METRNL, ADAMTS3, NUAK1, CFAP70, COL4A3, MCF2L, VPS41, RGS9BP, LINC00578, PPP2R5A, STAM, DRC4, CCR9, PLB1, BCKDHB, LOC100506374, UBE2E2, DDX31, TFF2,
KRT84, PUS10, MAN2A1, DCPH1, STS, NKAIN3, LMX1A, LMX1B, CYFIP2, RAPGEF5, BCL2L11, RAD54B, C12orf56, JAKMIP1, DNM1P46, ADORA1, EHF, ABCG2, FNDC1, ZNF366, TAF3, LOC100505902, CAST, BANF2, AMACR,
LCA5L, GIT2, CCDC83, UPP2, NWD2, STK35, STK4, CIITA, CLCC1, CCDC60, DYNC2I1, HGD, ADCK1, RXFP1, FBXL7, SLC26A9, MEP1B, GABRB2, MIER2, AGA, MYO6, SLC11A2, JADE2, SUPT3H, SYT2,
SPATA18, CAB39, DMRT2, RBM20, MAOA, LRP2, CYP27A1, TTC12, DNPEP, CNGB3, FCHO2, MBP, ARR3, DDB2, SAP30BP, STXBP5L, CLIC5, NAP1L1, SP100, UBR1, MKKS, GALNT8, P3H2, TAF5L, PIEZO2,
GRM8, NDUFB2, CARD19, RXRA, ZNF664-RFLNA, FAM169BP, DDX27, TTLL6, ERMARD, KCNMB3, AOX2P, CCDC149, GSTM1, COLGALT2, ATXN7L1, MICAL2, RHOBTB1, CUL5, ENY2, PHLDB2, CP, ZBTB20, TNFSF8, LOC642846, JRK,
HIRA, OCA2, TMTC2, ZNF274, C8B, COL1A2, TWSG1, VPS53, IL13, IL15, CLEC4C, ATAD5, PLET1, LUC7L, CALCRL, ZNFX1, CLEC7A, VTCN1, SLC34A2, PDE10A, DIDO1, SNHG28, TCF4, HIGD1C, CNTN2,
NAA40, CORO2A, LGR4, CRH, GPD1L, ETNK1, TGFBR1, PLPP3, ADGB, PATJ, CCBE1, PPARG, RHOF, SERPINA12, FGD3, SMOC2, FRAS1, PTPRB, VIRMA, IL31RA, OR51B5, C3, MGLL, TMPRSS5, CAPN6,
RCAN1, PHACTR1, ZNF836, ACSS3, ACTN4, RGS5, NCOA6, EPHA4, LINC00520, CTXN3, SLC31A1, CPVL, DSC2, ZNF423, GUSBP11, HOXD3, MIA2, NEK3, AXL, ARIH2, GRIK4, INPP5F, MIR137HG, XPOT, CD36,
RBM33, ZNF804B, MIR4500HG, CEP126, ENTREP1, TBATA, WWC3, SINHCAF, SHB, DYNC2H1, BRCA2, ETNK2, TRPV6, TOMM70, GHRL, LNX1, SMAP1, DNAJC5B, PDE6C, RYR1, DNM3, ZNF329, HNF4A, TBL1X, FYN,
ITPRID1, NARS2, SH3BP4, GCK, IGF2R, CALM2, TMEM255B, MTARC1, MPHOSPH8, ACTR3B, FBN1, BLTP3B, MAML3, MAML1, RTL4, SORCS1, POU2AF1, MEFV, HARS1, LINC01600, ULK4, SLC14A1, ZBTB35, STAB2, CPQ,
UGT3A2, RORB, TMEM51, ITPK1, SMG6, LOC339975, LOC729305, C17orf75, KAT2B, CIRSR, OSBPL10, EPHB6, UGGT1, ASS1, PRKAA1, GNAO1, PDE3A, ARHGEF10, REL, CACNA1F, AFAP1, MYBPC1, DACH2, SEMA6A, HPCAL1,
SCGN, MAP3K7CL, ENPP6, LOC284294, USH1C, MBD2, TMCO4, B4GALT6, SEMA3E, SLC12A6, FURIN, ABHD11, CDC42BPA, TXNRD1, SYT14, PRDM6, ABCA9, SMPX, NEURL1, CHST8, TRAPPC6A, LPAR1, SIPA1L2, CATSPERE, CHIC1,
LRRC7, EPHA5, BSPH1, TEKT5, DOCK10, TAF7L, WDR43, ACO1, EPB41L4A, LINC00862, RORA, CDH2, KIF26A, CELSR1, LARP1B, RP2, MYRIP, ENTPD3-AS1, DGLUCY, SLC39A14, GLIS1, SPP2, CA10, OPRL1, SLC15A4,
ZNF670-ZNF695, PRMT3, AKR1C3, SLC6A3, ZNF594, LTBP1, MFSD2A, NPNT, SCYL3, PCBP3, DHCR7, CRYBG1, ARMC9, IFNGR1, OPA3, ANKFY1, CASQ2, ERG, MAPT-AS1, SNW1, SCFD1, FHL2, BRD3, CYP46A1, PWRN1,
NPAS2, KCNH4, TJAP1, MSH4, ACAN, M6PR, DNAH5, GNB4, LOC339166, STAP1, DPYSL3, TBC1D4, ADAT1, SEC24D, TNS4, ALCAM, G2E3, KIF20B, FGFR2, CYLD, BORCS5, KMT2E, ZNF100, NDST4, SLCO3A1,
LRFN5, HABP2, NCSTN, LRBA, EIPR1, PTPRU, TRIM69, MYT1, FSAF1, IQUB, SLC38A7, DLGAP1, CHMP3, TMEM163, ZNF831, PSG5, SLC38A5, ZNF815P, GEM, TNN, CMC2, GABRB3, NSUN6, NEK7, COL11A1,
FGF13, TMPRSS15, TGM6, TRAF3IP2-AS1, IQCB1, INTS4, FNDC3B, IKZF3, NALF1, LGI1, MCOLN2, TDRD5, WDR59, TNFRSF8, PMFBP1, TTN, BLOC1S5-TXNDC5, DRC9, ZEB2, DNMT3B, DDX19A, CLIP4, HSP90AB1, PIK3AP1, L2HGDH,
PTN, GYG2, TSPAN5, PPP2R2B, LOC100506869, ITCH, NSD2, EPHA7, GRIN3A, C22orf42, SHOC2, GRK5, PREX1, PALM2AKAP2, KANK2, MAPK10, AK8, MAVS, LINC00330, TGM4, TMEM87A, PPIP5K2, PPP5C, GRM1, SIMC1,
BMP6, TTC8, MGMT, UBE2U, CRY2, GPR26, LBR, SLC16A9, PAX9, DSG3, GLCE, DEUP1, CLEC19A, LAMC3, HORMAD2, CARD14, PCOLCE2, ABCC3, PUDP, CCDC81, BRCC3, POLR2B, FAAP24, TATDN3, CEP131,
TTC7A, HTRA1, KIAA0040, FTCDNL1, COL14A1, LDLRAD3, SLC38A8, NLGN4X, GPR65, SCD5, TICRR, ALKBH1, LIMCH1, DIAPH3, PACC1, LINC02898, ABT1, GRK4, ALPK1, GAL3ST3, TMCC1, PTPN3, PLEKHA8P1, ARL15, PDGFRB,
IL1RAP, ABCA12, CYP7B1, RALA, MMP13, STK32B, LUZP2, CHD9, LMBR1, PLXDC1, LNX2, SPMIP2, GDA, SETDB1, SYVN1, CFAP45, ITPR2, SH3BP5, XKR4, ARMC3, SHROOM2, ZCRB1, OPALIN, FCRL3, NPFFR1,
RHOT2, STK38L, RFX3, MT1A, NCAM1, C10orf90, GRIK1, NTNG1, TLN2, FGF5, RNF34, HMGN1, FGFR4, CEP290, TTC39B, LIPA, SNCA, UGT2A1, TAF15, RTTN, PLEKHA2, TBX10, KCNK17, MYO18B, MED27,
TNRC18, ZDHHC21, CLYBL, HPS1, WDPCP, DNER, ENPEP, WDR7, CD48, IGF2BP2, HIVEP2, PTGFRN, GFRA2, SERINC5, CREB3L3, RPH3A, ZDHHC19, FXYD1, EPAS1, GRIA4, TBCA, SLC25A37, LRRC2, NR2C2, ANKRD27,
LOC400682, CPAMD8, LOC339622, XPO7, FAM110B, DAAM2, PRAMEF12, NCOA1, METTL22, FGD5, SYT17, RTF2, ABCC8, ANP32CP, LCT, CCRL2, DHRS3, ZBP1, LOC643770, ITGA8, TIMP3, AHCYL2, PRICKLE2, LARGE1, CEMIP2,
RFC2, DPP8, PTPRM, GBE1, TDO2, FXYD3, MYO19, TMEM201, TCP11, CAPN2, CFAP47, TLL1, MAK, STK40, AKAP12, KALRN, CCDC180, SGSH, SMARCA2, CDCP1, CNOT1, NPSR1, DENND1B, CELF2, MEGF9,
ST6GAL1, CST9, PRKAG2, DAB2, ZNF695, TFDP2, ALG6, NFE2, SLC36A1, GPHRB, RNF181, CDH6, MLX, PLA2R1, HLTF, SCN7A, RHPN2, P2RX4, CCR1, CDIN1, QSER1, USP53, NPRL3, DNAJC16, ADCY5,
UBE2Q2, PRRC2A, APOL1, PSMB8, TMPRSS6, CLDN14, SLC22A2, MPP1, MTMR3, DACH1, MAP3K15, LCORL, EHMT2, SFI1, TNFSF13, CFH, TBX2, MPDU1, UMOD, MYH9, SLC6A13, GPANK1, ADRB1, MAP3K5, DGKH,
HLA-DPB1, WHR1, RNF185, FADS1, INO80, OSBPL1A, SLC47A1, HSDL2, MINDY4, HFE, PVT1, GAS2, SLC5A5, JAK3, KIAA1958, CENPM, CARS1, GAREM1, PKN1, CABLES1, KCNQ1, STEAP1B, SPATS2L, SLC2A4, PLEKHA7,
PRR5L, NEDD4L, IGHMBP2, NFKB1, CDC6, SSR3, TSBP1, LOC100132891, TBC1D14, PDE5A, MXRA7, TAF8, GRM4, RETREG1, SMYD2, MYOM1, MARCHF11, NCALD, PNOC, MACF1, ASAP1, ILDR1, SLC26A7, ISM1, IL12RB1,
MSRA, TBC1D31, NTN1, PIAS4, OPTC, MRPL48, TP53, CARD11, OR2L13, BEND5, SENP3, STK3, TMEM63C, SCOC, SH2D4A, LOC645513, RXRB, ZNF202, ADAMTS14, SLC4A1AP, GAP43, LOC284661, KCNAB1, ELAVL4, HSP90AA1,
FABP2, NBN, UBE2J1, IL21R, GOLGA1, PPFIA2, IPO11, SAR1A, PEX7, FAM217A, PFN3, CERS6, VWDE, ADD1, ISG20, SIK3, CADM4, PAFAH1B2, ZNF714, MS4A4A, KRT35, KRT2, MAL2, CFAP61, SH2D4B,
CCR5, DECR1, NECTIN1, NEB, GRAMD2B, EPB41, BID, MUC4, ZNF697, CRBN, KRT33B, EPHX1, SIDT2, MMS22L, MGC27382, KRTAP16-1, RABGAP1L, WDR1, MPHOSPH10, PLCD3, SCG3, XPNPEP1, DNAH12, ABCC13, PIGR,
FARP2, EXOSC3, PARD6B, GALNTL6, WDR17, CFAP20DC, PQBP1, ADD3, YPEL1, F9, FHOD3, BAG1, APPBP2, TELO2, TMPO, BMPR1B, ZNF180, IGDCC4, PRAG1, C4orf33, ALS2CL, PRUNE1, NRG4, GRHL2, BMP5

Link: http://jjwanglab.org/gwasdb/gwasdb2/gwasdb2/go_trait/DOID:557
